Organism: Candida albicans SC5314
Source: Gene Ontology annotations
Aspect: biological process
Evidence codes: IBA biological aspect of ancestor; IEA electronic annotation; IMP mutant phenotype

Genes annotated directly (3):
- ARC18 (Arc18p): acts upstream of or within, IEA
- ARC15 (Arc15p): acts upstream of or within, IEA
- PFY1 (profilin): acts upstream of or within, IMP PMID:39992147

Genes annotated directly: involved in, IBA (4):
ABP1 BZZ1 SLA1 SSU81

Further genes annotated to more specific terms (3):
- CAALFM_C206770WA (uncharacterized protein)
- CAALFM_CR01180WA (uncharacterized protein)
- CAALFM_C401950WA (F-actin-capping protein subunit beta)

GO term: regulation of actin filament polymerization
Any process that modulates the frequency, rate or extent of the assembly of actin filaments by the addition of actin monomers to a filament.
Identifier: GO:0030833
Synonyms: regulation of actin polymerization
Parent terms: is a regulation of actin polymerization or depolymerization; is a regulation of protein polymerization
Regulates: regulates actin filament polymerization
Child terms with annotated genes: negative regulation of actin filament polymerization (3)
